Organism: Homo sapiens
Source: Human Reference Atlas ASCT+B tables
Organ: kidney
References: PMID:31249312, PMCID:PMC6597610; https://doi.org/10.1038/s41467-019-10861-2; https://doi.org/10.1172/jci.insight.133267

Gene markers (6):
- ADAMTS6 (ADAM metallopeptidase with thrombospondin type 1 motif 6)
- PALMD (palmdelphin)
- SERPINE2 (serpin family E member 2)
- SLC14A1 (solute carrier family 14 member 1 (Kidd blood group))
- SOX17 (SRY-box transcription factor 17)
- TM4SF1 (transmembrane 4 L six family member 1)

Protein markers (1):
PECAM1

Cell type: Afferent Arteriole Endothelial Cell, kidney
Located in: Afferent Arteriole
